ECSIT (Homo sapiens): relations recorded in curated interaction databases

ECSIT interacts with A2M (IntAct/BioGRID) [PMID 21163940]; AARS2 (BioGRID) [PMID 34079125]; ABCB10 (BioGRID) [PMID 22939629]; ABCC10 (IntAct/BioGRID) [PMID 26186194, 28514442, 33961781]; ACAD9 (IntAct/BioGRID) [PMID 20816094, 23260140, 24344204, 26186194, 28514442, 32877691 and 1 more]; ACADVL (IntAct/BioGRID) [PMID 26186194, 28514442, 33961781]; ACKR2 (BioGRID) [PMID 33961781]; ACTN1 (BioGRID) [PMID 26344197]; ACTN4 (BioGRID) [PMID 26344197]; ADGRE5 (BioGRID) [PMID 33961781]; AIRIM (IntAct/BioGRID) [PMID 32296183]; AP1M2 (IntAct/BioGRID) [PMID 21163940]; APEX1 (BioGRID) [PMID 28986522]; APOD (BioGRID) [PMID 33961781]; APOE (IntAct/BioGRID) [PMID 21163940]; APOO (BioGRID) [PMID 32877691]; APP (BioGRID) [PMID 21163940]; ASPH (IntAct/BioGRID) [PMID 28514442, 33961781]; ATAD3B (IntAct/BioGRID) [PMID 24344204]; ATP5F1A (IntAct) [PMID 23260140]; ATP5F1B (IntAct) [PMID 23260140]; ATP5F1C (IntAct) [PMID 23260140]; ATP5F1D (IntAct) [PMID 23260140]; ATP5MG (IntAct) [PMID 23260140]; ATP5PB (IntAct) [PMID 23260140].
ECSIT interacts with ATP5PD (IntAct) [PMID 23260140]; ATP5PO (IntAct) [PMID 23260140]; ATP6V1C2 (IntAct/BioGRID) [PMID 26496610]; AUH (BioGRID) [PMID 32877691]; AZGP1 (BioGRID) [PMID 33961781]; B4GAT1 (BioGRID) [PMID 33961781]; BCAR1 (BioGRID) [PMID 33001583]; BFSP2 (IntAct/BioGRID) [PMID 32296183]; BLMH (IntAct/BioGRID) [PMID 21163940]; C11orf87 (BioGRID) [PMID 33961781]; C1QBP (BioGRID) [PMID 32877691]; C3AR1 (IntAct/BioGRID) [PMID 28514442, 33961781]; C4A (BioGRID) [PMID 33961781]; C5AR1 (BioGRID) [PMID 33961781]; C8orf82 (BioGRID) [PMID 32877691]; CCDC90B (BioGRID) [PMID 32877691]; CD93 (IntAct/BioGRID) [PMID 28514442, 33961781]; CDC37 (IntAct/BioGRID) [PMID 21163940]; CEP55 (IntAct/BioGRID) [PMID 21163940]; CHCHD1 (BioGRID) [PMID 32877691]; CLEC5A (IntAct/BioGRID) [PMID 26186194, 28514442, 33961781]; CLPP (IntAct/BioGRID) [PMID 26186194, 28514442, 31056398, 32628020]; CMKLR1 (BioGRID) [PMID 33961781]; COA1 (IntAct/BioGRID) [PMID 26186194, 28514442, 33961781]; COA3 (IntAct) [PMID 23260140].
ECSIT interacts with COX15 (BioGRID) [PMID 32877691]; COX4I1 (BioGRID) [PMID 34079125]; CS (BioGRID) [PMID 32877691, 34079125]; CTNNA3 (IntAct/BioGRID) [PMID 32296183]; CXCR4 (BioGRID) [PMID 33961781]; CYP24A1 (IntAct/BioGRID) [PMID 24344204]; CYP26B1 (BioGRID) [PMID 33961781]; CYP2C18 (IntAct/BioGRID) [PMID 21163940]; CYP2C8 (BioGRID) [PMID 21163940]; CYP2C9 (BioGRID) [PMID 21163940]; DECR1 (BioGRID) [PMID 26186194, 33961781]; DHX15 (BioGRID) [PMID 22939629]; DNAJA3 (BioGRID) [PMID 33957083]; DNAJB1 (IntAct/BioGRID) [PMID 21163940]; DNAJC15 (BioGRID) [PMID 33957083]; DNAJC19 (BioGRID) [PMID 33957083]; DNAJC30 (BioGRID) [PMID 33957083]; DTX2 (IntAct/BioGRID) [PMID 32296183]; ELAVL3 (IntAct/BioGRID) [PMID 21163940]; EXD2 (BioGRID) [PMID 32877691]; EXOC6 (IntAct/BioGRID) [PMID 21163940]; EXOSC1 (IntAct/BioGRID) [PMID 21163940]; EXTL3 (BioGRID) [PMID 33961781]; F2RL1 (BioGRID) [PMID 33961781]; FAF2 (IntAct/BioGRID) [PMID 26186194, 28514442, 33961781].
ECSIT interacts with FAM136A (IntAct/BioGRID) [PMID 28514442, 33961781]; FARSA (IntAct/BioGRID) [PMID 21163940]; FAS (BioGRID) [PMID 26186194]; FASTKD5 (BioGRID) [PMID 32877691]; FBXL12 (BioGRID) [PMID 21163940]; FBXW4 (IntAct/BioGRID) [PMID 21163940]; FFAR1 (BioGRID) [PMID 33961781]; FOXA1 (BioGRID) [PMID 30572598]; FOXRED1 (IntAct) [PMID 23260140]; GATD3 (BioGRID) [PMID 32877691]; GCAT (IntAct/BioGRID) [PMID 24344204]; GCDH (IntAct/BioGRID) [PMID 21163940]; GEM (IntAct/BioGRID) [PMID 32296183]; GFM1 (IntAct/BioGRID) [PMID 26186194, 28514442, 32877691]; GGT1 (BioGRID) [PMID 33961781]; GPBAR1 (BioGRID) [PMID 33961781]; GPR12 (BioGRID) [PMID 33961781]; GPR88 (BioGRID) [PMID 33961781]; HELZ (IntAct/BioGRID) [PMID 27173435]; HINT2 (BioGRID) [PMID 32877691]; HSCB (IntAct/BioGRID) [PMID 28380382, 33957083]; IARS2 (IntAct/BioGRID) [PMID 24344204]; IFIT3 (BioGRID) [PMID 21163940]; IFIT5 (IntAct/BioGRID) [PMID 21163940]; IMMP1L (IntAct/BioGRID) [PMID 31617661].
ECSIT interacts with IMMP2L (IntAct/BioGRID) [PMID 31617661]; IMMT (IntAct/BioGRID/HPRD) [PMID 16169070]; INS (BioGRID) [PMID 32457219]; IPPK (IntAct/BioGRID) [PMID 28514442, 33961781]; ITGB1 (IntAct/BioGRID) [PMID 24344204]; KDSR (BioGRID) [PMID 33961781]; LLGL2 (IntAct/BioGRID) [PMID 26496610]; LMBR1L (BioGRID) [PMID 31073040]; LONP1 (IntAct/BioGRID) [PMID 21163940]; LOXL4 (IntAct/BioGRID) [PMID 21163940]; LPAR1 (IntAct/BioGRID) [PMID 26186194, 28514442, 33961781]; LPAR2 (BioGRID) [PMID 33961781]; LPCAT2 (BioGRID) [PMID 33961781]; LRPPRC (BioGRID) [PMID 32877691]; LRRC25 (BioGRID) [PMID 33961781]; MAGEB2 (IntAct/BioGRID) [PMID 32296183]; MAP3K7 (BioGRID) [PMID 25371197]; MARF1 (IntAct/BioGRID) [PMID 27173435]; MARVELD2 (IntAct/BioGRID) [PMID 28514442, 33961781]; MAST1 (IntAct/BioGRID) [PMID 21163940, 32707033]; MAVS (BioGRID) [PMID 22588174]; MCCC2 (IntAct/BioGRID) [PMID 24344204]; MCU (BioGRID) [PMID 32877691]; MCUB (BioGRID) [PMID 32877691]; MCUR1 (BioGRID) [PMID 32877691].
ECSIT interacts with MDH2 (BioGRID) [PMID 32877691]; METTL17 (BioGRID) [PMID 32877691]; MGME1 (IntAct/BioGRID) [PMID 24344204, 26186194, 28514442, 33961781]; MKRN3 (IntAct/BioGRID) [PMID 32296183]; MRPL11 (BioGRID) [PMID 32877691]; MRPL58 (BioGRID) [PMID 32877691]; MRPS17 (IntAct/BioGRID) [PMID 24344204]; MRPS26 (BioGRID) [PMID 32877691]; MRRF (BioGRID) [PMID 32877691]; MT-ATP6 (IntAct) [PMID 23260140]; MT-ND1 (IntAct/BioGRID) [PMID 26186194, 28514442]; MT-ND4 (IntAct/BioGRID) [PMID 24344204, 26186194, 28514442, 33961781]; MTERF3 (BioGRID) [PMID 32877691]; MTG2 (BioGRID) [PMID 32877691]; MTIF2 (IntAct/BioGRID) [PMID 26186194, 28514442, 32877691, 33961781]; MTNAP1 (BioGRID) [PMID 32877691]; MTRES1 (BioGRID) [PMID 32877691]; MTRF1 (BioGRID) [PMID 32877691]; MTRF1L (BioGRID) [PMID 32877691]; MYC (IntAct/BioGRID) [PMID 21150319]; NDUFA13 (IntAct/BioGRID) [PMID 24344204, 28514442, 33961781]; NDUFA2 (BioGRID) [PMID 33961781]; NDUFA3 (IntAct/BioGRID) [PMID 26186194, 28514442, 33961781]; NDUFA8 (IntAct/BioGRID) [PMID 26186194, 28514442, 33961781]; NDUFAF1 (IntAct/BioGRID) [PMID 17344420, 20816094, 24344204, 26186194, 28514442, 33961781].
ECSIT interacts with NDUFAF3 (IntAct/BioGRID) [PMID 24344204]; NDUFAF4 (IntAct/BioGRID) [PMID 26186194, 28514442, 33961781]; NDUFB1 (IntAct/BioGRID) [PMID 26186194, 28514442, 33961781]; NDUFB11 (IntAct/BioGRID) [PMID 24344204, 33961781]; NDUFB5 (IntAct/BioGRID) [PMID 26186194, 28514442, 33961781]; NDUFB8 (IntAct/BioGRID) [PMID 26186194, 28514442, 33961781]; NDUFC2 (IntAct/BioGRID) [PMID 26186194, 28514442, 33961781]; NDUFS1 (IntAct/BioGRID) [PMID 24344204]; NDUFS2 (IntAct/BioGRID) [PMID 24344204, 26186194]; NDUFS3 (IntAct/BioGRID) [PMID 24344204, 26186194, 28514442, 33961781]; NDUFS5 (IntAct/BioGRID) [PMID 24344204, 33961781]; NDUFS7 (IntAct/BioGRID) [PMID 28514442, 33961781]; NDUFS8 (IntAct/BioGRID) [PMID 26186194, 28514442, 33961781]; NFKB1 (BioGRID) [PMID 25355951]; NGRN (BioGRID) [PMID 32877691]; NNT (BioGRID) [PMID 26186194]; NXF1 (IntAct/BioGRID) [PMID 32296183]; OGT (BioGRID) [PMID 32994395]; OMA1 (IntAct/BioGRID) [PMID 31617661]; P2RY12 (IntAct/BioGRID) [PMID 26186194, 28514442, 33961781]; PARL (IntAct/BioGRID) [PMID 31617661]; PARP16 (BioGRID) [PMID 26186194]; PAXIP1 (IntAct/BioGRID) [PMID 21163940]; PDHA1 (BioGRID) [PMID 34079125]; PI4K2A (BioGRID) [PMID 21163940].
ECSIT interacts with PLEKHA4 (BioGRID) [PMID 31091453]; PMPCA (BioGRID) [PMID 32877691]; PMPCB (BioGRID) [PMID 32877691]; PPP2R1A (IntAct/BioGRID) [PMID 28330616, 33961781]; PPP2R2A (IntAct/BioGRID) [PMID 26496610, 28330616]; PPP2R2B (IntAct/BioGRID) [PMID 28330616, 33961781]; PPP2R2D (IntAct/BioGRID) [PMID 26186194, 28330616, 28514442, 33961781]; PRDX2 (IntAct/BioGRID) [PMID 21163940]; PRKN (BioGRID) [PMID 35256949]; PSEN1 (IntAct/BioGRID) [PMID 21163940]; PSEN2 (IntAct/BioGRID) [PMID 21163940]; RAB3A (BioGRID) [PMID 21163940]; RAD23A (IntAct/BioGRID) [PMID 21163940]; RECQL4 (BioGRID) [PMID 29229926]; RELA (BioGRID) [PMID 25355951]; RETREG3 (BioGRID) [PMID 33961781]; RHEB (IntAct/BioGRID) [PMID 21163940]; RHOG (BioGRID) [PMID 31871319]; RMND1 (BioGRID) [PMID 32877691]; RNF32 (IntAct/BioGRID) [PMID 21163940]; S1PR1 (BioGRID) [PMID 33961781]; S1PR4 (BioGRID) [PMID 33961781]; SETDB1 (IntAct/BioGRID/HPRD) [PMID 16169070]; SIDT2 (BioGRID) [PMID 33961781]; SLC15A3 (IntAct/BioGRID) [PMID 30833792].
ECSIT interacts with SLC25A51 (BioGRID) [PMID 32877691]; SMAD1 (HPRD) [PMID 14633973]; SMAD4 (HPRD) [PMID 14633973]; SMURF1 (BIND/IntAct/BioGRID/HPRD) [PMID 15761153, 25241761]; SOD3 (BioGRID) [PMID 33961781]; SOWAHA (IntAct/BioGRID) [PMID 27173435]; SQSTM1 (BioGRID) [PMID 31281713]; SSBP1 (BioGRID) [PMID 32877691]; STAMBPL1 (IntAct/BioGRID) [PMID 21163940]; STRN4 (IntAct/BioGRID/HPRD) [PMID 16169070]; SURF1 (BioGRID) [PMID 32877691]; SYNGR1 (BioGRID) [PMID 33961781]; TACO1 (BioGRID) [PMID 32877691]; TARS3 (IntAct/BioGRID) [PMID 32296183]; TAS2R19 (BioGRID) [PMID 33961781]; TBRG4 (BioGRID) [PMID 32877691]; TFAM (BioGRID) [PMID 32877691]; TIMMDC1 (IntAct/BioGRID) [PMID 24344204, 26186194, 28514442, 33961781]; TMEM126B (IntAct/BioGRID) [PMID 24344204, 26186194, 28514442, 33961781]; TMEM186 (IntAct/BioGRID) [PMID 24344204]; TMEM70 (IntAct/BioGRID) [PMID 24344204, 32877691]; TMEM79 (BioGRID) [PMID 33961781]; TMEM9 (BioGRID) [PMID 33961781]; TRAF6 (BioGRID/HPRD) [PMID 10465784, 29929436, 31281713]; TRAP1 (BioGRID) [PMID 34079125].
ECSIT interacts with TRIM59 (BioGRID) [PMID 22588174]; TRIM67 (BioGRID) [PMID 36215168]; TRMT61B (BioGRID) [PMID 26186194]; TRUB2 (BioGRID) [PMID 32877691]; TSFM (BioGRID) [PMID 32877691]; TSPAN15 (BioGRID) [PMID 33961781]; TSSK3 (IntAct/BioGRID) [PMID 32296183]; TUFM (BioGRID) [PMID 32877691]; UNC93B1 (IntAct/BioGRID) [PMID 30833792]; VDAC1 (IntAct) [PMID 23260140]; VDAC2 (IntAct) [PMID 23260140]; VDAC3 (IntAct) [PMID 23260140]; VIPR2 (IntAct/BioGRID) [PMID 28514442, 33961781]; VIRMA (BioGRID) [PMID 29507755]; ZDHHC12 (BioGRID) [PMID 33961781].
ECSIT is in a complex with ACAD9 (IntAct) [PMID 14681455, 32320651]; COA1 (IntAct) [PMID 14681455, 32320651]; GAPDH (CORUM) [PMID 17344420]; MT-CO2 (CORUM) [PMID 17344420]; MT-ND1 (CORUM) [PMID 17344420]; NDUFA1 (CORUM) [PMID 17344420]; NDUFAF1 (IntAct/CORUM) [PMID 14681455, 17344420, 32320651]; NDUFS3 (CORUM) [PMID 17344420]; TMEM126B (IntAct) [PMID 14681455, 32320651]; TMEM186 (IntAct) [PMID 14681455, 32320651]; TOMM20 (CORUM) [PMID 17344420]; TRAF6 (CORUM) [PMID 10465784, 17344420].